Organism: Danio rerio
Source: FishEnrichr library GO Biological Process 2018
Set type: genes annotated to a Gene Ontology biological process

Genes (10):
cacybp, mib1, pink1, ankrd13c, stub1, arrb2a, mib2, mycbp2, arrb1, arrb2b

Gene set: regulation of cellular metabolic process (GO:0031323)
